GO term: positive regulation of tight junction disassembly
Species: Sus scrofa
Database: Gene Ontology annotations
Description: Any process that activates or increases the frequency, rate or extent of tight junction disassembly.
Identifier: GO:1905075
Synonyms: positive regulation of occluding cell junction disassembly; positive regulation of occluding junction disassembly; up regulation of occluding cell junction disassembly; up regulation of tight junction disassembly; up-regulation of occluding cell junction disassembly; up-regulation of tight junction disassembly
Parent terms: is a positive regulation of cellular component organization; is a regulation of tight junction disassembly
Regulates: positively regulates tight junction disassembly
Aspect: biological process
Evidence codes: IEA electronic annotation

Genes annotated directly (2):
- TGFB3 (transforming growth factor beta 3): involved in, IEA
- TGFBR1 (transforming growth factor beta receptor 1): involved in, IEA
